Organism: Homo sapiens
Source: miEAA, miRWalk Organs mature

microRNAs (2):
hsa-miR-18a-5p hsa-miR-19a-3p

microRNA set: Ganglia Sympathetic
